# PD082823

Organism: Homo sapiens
Source: Probes & Drugs

Targets (4):
- PDE4C (phosphodiesterase 4C): biochemical pActivity 8.09
- PDE4A (phosphodiesterase 4A): biochemical pActivity 6.22; cellular pActivity 6.6
- PDE4B (phosphodiesterase 4B): biochemical pActivity 7.47
- PDE4D (phosphodiesterase 4D): biochemical pActivity 8.82
